Disease: complex cortical dysplasia with other brain malformations 4
Species: Xenopus laevis
Database: Alliance of Genome Resources disease annotations
Description: A complex cortical dysplasia with other brain malformations that has material basis in autosomal dominant inheritance of heterozygous mutation in the tubulin gamma 1 gene on chromosome 17q21.
Identifier: DOID:0090138
Synonyms: CDCBM4
Parent terms: is a autosomal dominant disease; is a complex cortical dysplasia with other brain malformations
Evidence codes: IEA electronic annotation

Associated genes (2):
- tubg1.L (tubulin gamma 1 L homeolog): implicated via orthology, IEA based on TUBG1 (Hsa)
- tubg1.S (tubulin gamma 1 S homeolog): implicated via orthology, IEA based on TUBG1 (Hsa)
